Organism: Gallus gallus
Source: Gene Ontology annotations
Aspect: biological process
Evidence codes: IEA electronic annotation

Genes annotated directly (1):
- DLL1 (delta like canonical Notch ligand 1): involved in, IEA

Further genes annotated to more specific terms (3):
EXTL3 SRSF6 SHOC2

GO term: negative regulation of epidermal cell differentiation
Any process that stops, prevents, or reduces the frequency, rate or extent of epidermal cell differentiation.
Identifier: GO:0045605
Synonyms: down regulation of epidermal cell differentiation; down-regulation of epidermal cell differentiation; downregulation of epidermal cell differentiation
Parent terms: is a negative regulation of epithelial cell differentiation; is a regulation of epidermal cell differentiation; is a negative regulation of epidermis development
Regulates: negatively regulates epidermal cell differentiation
Child terms with annotated genes: negative regulation of keratinocyte differentiation (3)
